Gene set: Laband syndrome
Species: Homo sapiens
Database: Enrichr library Rare Diseases AutoRIF ARCHS4 Predictions
Set type: genes associated with a disease
Resource: https://amp.pharm.mssm.edu/geneshot/

Genes (200):
SCN2A, SCG3, PTPN3, MBL2, EPB41L1, FGB, DYNC1LI2, SYT1, DPP6, ENC1, C4B_2, ATRN, F11, CREG2, SNAP91, FTCD, NMNAT2, UNC13B, CLCN4, WDFY3, RAB6B, LONRF2, SLC22A1, KCNMA1, SYT11,
UNC80, ANGPTL3, BMPR2, ANK2, PCSK1, CADPS, TF, SCN8A, APC, SCD5, CYP2C9, ZNF385D, SERPINF2, INS-IGF2, RIMS3, SCAMP5, A1CF, CPE, CHN1, SLC2A2, SHTN1, CPLX2, APOA5, FMN2, C8A,
GRIN2B, KIF1B, DCLK1, IDS, MAP1A, NRXN1, C6, CALM1, G6PC1, MTUS1, TDO2, C2orf72, CNTN1, HGD, UGT2B4, PEG3, PLG, APOH, NGEF, GNAO1, SERINC1, ANKS1B, OLFM1, ZBTB20, SV2B,
EHBP1, AGT, RELN, SYP, PLEKHA6, AOX1, FGG, GPRASP1, ARHGEF12, PSD3, F2, CYP2B6, TMOD2, CFHR4, RTN4, PNMA2, DST, SHC3, PREPL, FGA, SLC12A5, NSG2, CHL1, RBFOX1, TSPAN7,
AKAP6, GRIA3, HP, PLCB1, RASGRF1, MAP2, PHF24, DPYS, ACSM2A, DOCK3, SEC16B, CPB2, CTIF, CAMK2A, ATP9A, ERO1B, KALRN, GRIN2A, C9, MAT1A, STXBP1, SAR1B, SLC6A17, ST8SIA3, C4BPA,
KIF5A, CFHR5, CAMK2N1, PAK3, SYN2, MLXIPL, PFKFB2, ABCC6, UGT1A4, ABAT, F9, FMO5, AK5, MTND4P20, PIPOX, RGN, G6PC2, PTPRN2, C8B, PROC, UGT1A1, C5, ITIH4, LSAMP, CP,
ALB, ZNF365, FGL1, CYP2C19, UGT2B10, AMBP, PEX5L, SORT1, ITIH3, ATP2B2, HNF4A, ARNT2, KIF3B, ADH6, MYT1L, ACSM5, CYP2C8, PPP2R2C, KIF3C, CFI, ABCG8, ADCYAP1, ANK3, UNC13A, BSN,
NFASC, SNAP25, SLCO1B1, ALDH1L1, HYAL1, TTLL7, HLF, RAPH1, PLCB4, RAB3C, SYT14, ARHGAP21, KCNA2, SLC1A2, C4A, ABCC8, ITIH1, GABBR2, ABCB4, NAPB, SYT7, PCLO, APBA1, PAH, DIP2C
